Organism: Homo sapiens
Source: Gene Ontology annotations
Aspect: biological process
Evidence codes: IEA electronic annotation; IMP mutant phenotype; ISS sequence or structural similarity

Genes annotated directly (11):
- ADAMTS19 (ADAM metallopeptidase with thrombospondin type 1 motif 19): involved in, IMP PMID:32323311
- HEY1 (hes related family bHLH transcription factor with YRPW motif 1): involved in, ISS
- JAG1 (jagged canonical Notch ligand 1): involved in, IMP PMID:20437614; IMP PMID:9207787
- NFATC1 (nuclear factor of activated T cells 1): acts upstream of or within, ISS
- NOS3 (nitric oxide synthase 3): involved in, ISS (results in morphogenesis of pulmonary valve leaflets); IEA
- NOTCH1 (notch receptor 1): involved in, IMP PMID:16025100; ISS; ISS (results in morphogenesis of pulmonary valve leaflets); IEA
- NOTCH2 (notch receptor 2): involved in, IMP PMID:16773578; IEA
- ROBO1 (roundabout guidance receptor 1): involved in, ISS (results in morphogenesis of pulmonary valve leaflets)
- ROBO2 (roundabout guidance receptor 2): involved in, ISS (results in morphogenesis of pulmonary valve leaflets)
- SLIT2 (slit guidance ligand 2): involved in, ISS (occurs in pulmonary valve leaflets); IEA
- STRA6 (signaling receptor and transporter of retinol STRA6): involved in, IMP PMID:17273977

Genes annotated directly: involved in, ISS; IEA (7):
- HEY2 (hes related family bHLH transcription factor with YRPW motif 2)
- SMAD6 (SMAD family member 6)
- ADAMTS5 (ADAM metallopeptidase with thrombospondin type 1 motif 5)
- SMAD2 (SMAD family member 2)
- BMP4 (bone morphogenetic protein 4)
- HEYL (hes related family bHLH transcription factor with YRPW motif like)
- TGFB2 (transforming growth factor beta 2)

Further genes annotated to more specific terms (2):
- GJA5 (gap junction protein alpha 5)
- TBX20 (T-box transcription factor 20)

GO term: pulmonary valve morphogenesis
The process in which the structure of the pulmonary valve is generated and organized.
Identifier: GO:0003184
Parent terms: is a heart valve morphogenesis; part of pulmonary valve development
Child terms with annotated genes: pulmonary valve formation (2)
